citrate transport (GO:0015746)
Caenorhabditis elegans, WormEnrichr library Coexpression Predicted GO Biological Process 2018

Set type: genes predicted for the term from their co-expression with genes already linked to it

Genes (133):
- aat-5 (Amino Acid Transporter)
- abts-3 (Bicarbonate transporter-like transmembrane domain-containing protein)
- abts-4 (Anion exchange protein)
- acr-23 (Acetylcholine receptor monepantel-1;Betaine receptor acr-23)
- acy-1 (adenylate cyclase)
- acy-3 (adenylate cyclase)
- aqp-7 (Aquaporin-9)
- asb-2 (ATP synthase F(0) complex subunit B2, mitochondrial)
- avr-14 (Ig-like domain-containing protein;Neurotransmitter-gated ion-channel ligand-binding domain-containing protein)
- bar-1 (Beta-catenin/armadillo-related protein 1)
- C01C4.3 (Protein kinase domain-containing protein;Putative serine/threonine-protein kinase C01C4.3)
- C37C3.12 (Pituitary tumor-transforming gene 1 protein-interacting protein)
- C38C3.4 (non-specific serine/threonine protein kinase)
- cal-1 (Calmodulin-like protein;EF-hand domain-containing protein)
- cal-2 (EF-hand domain-containing protein)
- cal-3 (EF-hand domain-containing protein)
- cal-5 (EF-hand domain-containing protein)
- camt-1 (Calmodulin-binding transcription activator homolog 1)
- cdd-1 (Cytidine deaminase)
- ceh-18 (Homeobox protein ceh-18;POU domain protein)
- cex-1 (Calexcitin-1)
- cex-2 (Calexcitin-2)
- clip-1 (CAP-Gly domain-containing linker protein 1 homolog)
- cri-2 (Putative metalloproteinase inhibitor tag-225)
- dlc-2 (putative dynein light chain 2, cytoplasmic)
- dlc-3 (Dynein light chain)
- dlk-1 (Mitogen-activated protein kinase kinase kinase dlk-1)
- dyc-1 (Dystrophin-like protein 1)
- efn-2 (Ephrin RBD domain-containing protein)
- egl-15 (Myoblast growth factor receptor egl-15;receptor protein-tyrosine kinase)
- egl-44 (TEA domain-containing protein;Transcription enhancer factor-like protein egl-44)
- elt-3 (Transcription factor elt-3)
- F13D11.3 (Protein-tyrosine-phosphatase)
- F21D12.3 (Amino acid transporter transmembrane domain-containing protein)
- F36F2.1 (Actin-binding Rho-activating protein)
- F40F9.10 (tRNA(Phe) (4-demethylwyosine(37)-C(7)) aminocarboxypropyltransferase)
- F41C3.8 (MARVEL domain-containing protein)
- F49B2.6 (Aminopeptidase)
- faah-1 (Fatty acid amide hydrolase 1)
- fbl-1 (Fibulin-1)
- flp-16 (GQTFVRF-amide)
- flp-18 (SVPGVLRF-amide 3)
- fos-1 (Transcription factor fos-1)
- gar-3 (Muscarinic acetylcholine receptor gar-3)
- glc-4 (Glutamate-gated ChLoride channel)
- got-1.2 (Aspartate aminotransferase, cytoplasmic)
- gpa-7 (Guanine nucleotide-binding protein alpha-7 subunit)
- gpc-1 (Guanine nucleotide-binding protein subunit gamma)
- gpcp-1 (Putative glycerophosphocholine phosphodiesterase GPCPD1 homolog 1)
- gstk-2 (Glutathione s-transferase kappa 2)
- his-71 (Histone H3.3 type 1)
- hlh-11 (Helix-loop-helix protein 11)
- iff-2 (Eukaryotic translation initiation factor 5A-2)
- ipp-5 (inositol-polyphosphate 5-phosphatase;putative type I inositol 1,4,5-trisphosphate 5-phosphatase)
- ist-1 (IRS-type PTB domain-containing protein)
- jph-1 (Junctophilin-1)
- K07E1.1 (putative inactive acireductone dioxygenase 2)
- kgb-1 (GLH-binding kinase 1)
- kin-16 (Receptor-like tyrosine-protein kinase kin-16)
- kin-29 (Serine/threonine-protein kinase kin-29)
- kin-36 (Protein kinase domain-containing protein)
- klu-1 (C2H2-type domain-containing protein)
- klu-2 (C2H2-type domain-containing protein)
- let-756 (Protein let-756)
- lgc-30 (Neurotransmitter-gated ion-channel ligand-binding domain-containing protein)
- lgc-50 (Ligand-gated ion channel 50)
- lin-18 (Inactive tyrosine-protein kinase RYK)
- mab-5 (Homeobox protein mab-5)
- mca-2 (Calcium-transporting ATPase)
- mec-5 (uncharacterized protein)
- mef-2 (MEF2 transcription factor homolog)
- mup-2 (Troponin T)
- ncx-4 (Sodium/calcium exchanger membrane region domain-containing protein)
- ndx-8 (Peroxisomal coenzyme A diphosphatase ndx-8)
- nkb-3 (Sodium/potassium-transporting ATPase subunit beta;putative sodium/potassium-transporting ATPase subunit beta-3)
- nlp-1 (Neuropeptide-like protein 1)
- nlp-40 (Peptide P4)
- nphp-4 (uncharacterized protein)
- npr-22 (Neuropeptide receptor 22)
- pbo-5 (Proton-gated ion channel subunit pbo-5)
- pdfr-1 (Calcitonin receptor-like protein 1)
- pfn-3 (Profilin-3)
- pgp-10 (P-GlycoProtein related)
- pxl-1 (Paxillin homolog 1)
- R07E3.1 (Papain family cysteine protease;Pept_C1 domain-containing protein)
- R07E4.3 (Cytochrome b-c1 complex subunit 8)
- ras-1 (R-RAS related)
- rcan-1 (Calcipressin-like protein)
- rpl-11.2 (Large ribosomal subunit protein uL5B)
- saeg-1 (Suppressor of activated egl-4 protein 1)
- sem-4 (Spalt-like protein sem-4)
- ser-4 (G-protein coupled receptors family 1 profile domain-containing protein)
- skr-3 (Skp1-related protein)
- slc-25A10 (Mitochondrial dicarboxylate carrier)
- slc-36.2 (Amino acid transporter transmembrane domain-containing protein)
- slc-36.5 (Amino acid transporter transmembrane domain-containing protein)
- sma-3 (Dwarfin sma-3)
- snf-11 (Transporter)
- snf-3 (Sodium- and chloride-dependent betaine transporter)
- snt-1 (C2 domain-containing protein;Synaptotagmin-1)
- snt-4 (C2 domain-containing protein)
- soc-2 (Leucine-rich repeat protein soc-2)
- sod-4 (Extracellular superoxide dismutase;Superoxide dismutase)
- sta-2 (Signal transducer and activator of transcription b)
- sulp-7 (SLC26A/SulP transporter domain-containing protein;STAS domain-containing protein)
- sup-12 (RRM domain-containing protein)
- sup-18 (Iodotyrosine dehalogenase 1 homolog)
- svh-2 (Tyrosine-protein kinase receptor svh-2)
- tag-243 (Costars domain-containing protein)
- tnc-2 (Troponin C)
- tni-1 (Troponin I 1)
- tni-4 (Troponin I 4)
- tnt-4 (Troponin T, skeletal muscle)
- tpa-1 (Protein kinase C-like 1)
- tsp-15 (Tetraspanin-15)
- twk-12 (TWiK family of potassium channels protein 12)
- twk-18 (TWiK family of potassium channels protein 18)
- twk-24 (Potassium channel domain-containing protein)
- twk-7 (TWiK family of potassium channels protein 7)
- twk-8 (Potassium channel domain-containing protein)
- unc-15 (Paramyosin)
- unc-36 (Voltage-dependent calcium channel unc-36)
- unc-43 (Calcium/calmodulin-dependent protein kinase II association-domain domain-containing protein;Calcium/calmodulin-dependent protein kinase type II)
- unc-64 (Syntaxin-1A homolog)
- unc-87 (Protein unc-87)
- unc-9 (Innexin;Innexin unc-9)
- unc-96 (CRE-UNC-96 protein)
- vamp-8 (V-SNARE coiled-coil homology domain-containing protein)
- vha-14 (V-type proton ATPase subunit D)
- vha-20 (Renin receptor-like C-terminal transmembrane spanning segment domain-containing protein)
- vha-5 (V-type proton ATPase 116 kDa subunit a 2)
- wah-1 (Pyr_redox_2 domain-containing protein)
- ZC190.4 (SAM domain-containing protein)
